GO term: S-methyl-5-thioadenosine phosphorylase activity
Species: Mus musculus
Database: Gene Ontology annotations
Description: Catalysis of the reaction: 5'-methylthioadenosine + phosphate = adenine + 5-methylthio-D-ribose 1-phosphate.
Identifier: GO:0017061
Synonyms: 5'-methylthioadenosine phosphorylase activity
Parent terms: is a purine-nucleoside phosphorylase activity
Aspect: molecular function
Evidence codes: IBA biological aspect of ancestor; IDA direct assay; IEA electronic annotation; ISO sequence orthology; ISS sequence or structural similarity

Genes annotated directly (2):
- Lacc1 (laccase domain containing 1): enables, IEA; ISS; IBA; ISO
- Mtap (methylthioadenosine phosphorylase): enables, IDA PMID:12824877; IEA; IBA; ISO
